Organism: Rattus norvegicus
Source: miRDB v6.0
Method: targets predicted by MirTarget, scored from 50 to 100; a score above 80 is most likely real

Predicted targets, score 80 to 90 (38):
- Acsm4 (acyl-CoA synthetase medium-chain family member 4)
- Adarb1 (adenosine deaminase, RNA-specific, B1)
- Aip (AHR interacting HSP90 co-chaperone)
- Apold1 (apolipoprotein L domain containing 1)
- Ate1 (arginyltransferase 1)
- C19h1orf198 (similar to human chromosome 1 open reading frame 198)
- Csad (cysteine sulfinic acid decarboxylase)
- Cyp27b1 (cytochrome P450, family 27, subfamily b, polypeptide 1)
- Dynll2 (dynein light chain LC8-type 2)
- Erlin1 (ER lipid raft associated 1)
- Gdap1 (ganglioside-induced differentiation-associated-protein 1)
- Gtf2b (general transcription factor IIB)
- Hdgfl1 (HDGF like 1)
- Hira (histone cell cycle regulator)
- Hyal4 (hyaluronidase 4)
- Ist1 (IST1 factor associated with ESCRT-III)
- Jade1 (jade family PHD finger 1)
- Lrrc4c (leucine rich repeat containing 4C)
- Macir (macrophage immunometabolism regulator)
- Metap2 (methionyl aminopeptidase 2)
- Oxr1 (oxidation resistance 1)
- Paxip1 (PAX interacting protein 1)
- Pctp (phosphatidylcholine transfer protein)
- Pex12 (peroxisomal biogenesis factor 12)
- Plxna2 (plexin A2)
- Ptn (pleiotrophin)
- S1pr5 (sphingosine-1-phosphate receptor 5)
- Scly (selenocysteine lyase)
- Six4 (SIX homeobox 4)
- Slc25a3 (solute carrier family 25 member 3)
- Slc35f1 (solute carrier family 35, member F1)
- Slc71a2 (solute carrier family 71 member 2)
- Ubxn2a (UBX domain protein 2A)
- Unc5c (unc-5 netrin receptor C)
- Usp15 (ubiquitin specific peptidase 15)
- Zfand5 (zinc finger AN1-type containing 5)
- Zfp287 (zinc finger protein 287)
- Zfp612 (zinc finger protein 612)

Predicted targets, score 90 to 100 (11):
Ambn, Armc7, Dars1, Ddx19b, Mospd1, Nadk2, Nfat5, Prkca, Rbm48, Retreg1, Zfp629

microRNA: rno-miR-384-3p
